Term: reproductive system disease
Species: Homo sapiens
Database: DISEASES (Jensen lab), knowledge channel; confidence from 1 to 5
Description: A disease of anatomical entity that is located in reproductive system organs.
Identifier: DOID:15
Synonyms: genital system disease
Parent terms: is a disease of anatomical entity; is a Urogenital Diseases
Child terms with annotated genes: aromatase excess syndrome (1); reproductive organ cancer (50); female reproductive system disease (78); male reproductive system disease (50); reproductive system neoplasm (50)

Genes annotated directly (2):
- FMR1 (fragile X messenger ribonucleoprotein 1): confidence 5, MedlinePlus | confidence 4, UniProtKB-KW
- SEMG1 (semenogelin 1): confidence 4, AmyCo

Genes annotated directly: confidence 5, MedlinePlus (70):
- AKT1 (AKT serine/threonine kinase 1)
- AOPEP (aminopeptidase O (putative))
- AR (androgen receptor)
- AURKC (aurora kinase C)
- BARD1 (BRCA1 associated RING domain 1)
- BRCA1 (BRCA1 DNA repair associated)
- BRCA2 (BRCA2 DNA repair associated)
- BRIP1 (BRCA1 interacting DNA helicase 1)
- CD82 (CD82 molecule)
- CDH1 (cadherin 1)
- CFTR (CF transmembrane conductance regulator)
- CHEK2 (checkpoint kinase 2)
- CTNNB1 (catenin beta 1)
- CYP19A1 (cytochrome P450 family 19 subfamily A member 1)
- DENND1A (DENN domain containing 1A)
- DPY19L2 (dpy-19 like 2)
- EHBP1 (EH domain binding protein 1)
- ELAC2 (elaC ribonuclease Z 2)
- EP300 (EP300 lysine acetyltransferase)
- EPHB2 (EPH receptor B2)
- ERBB4 (erb-b2 receptor tyrosine kinase 4)
- EZH2 (enhancer of zeste 2 polycomb repressive complex 2 subunit)
- FGFR2 (fibroblast growth factor receptor 2)
- FGFR4 (fibroblast growth factor receptor 4)
- FSHB (follicle stimulating hormone subunit beta)
- FSHR (follicle stimulating hormone receptor)
- FTO (FTO alpha-ketoglutarate dependent dioxygenase)
- GATA4 (GATA binding protein 4)
- GNMT (glycine N-methyltransferase)
- HMGA2 (high mobility group AT-hook 2)
- HNF1B (HNF1 homeobox B)
- HOXB13 (homeobox B13)
- IGF2 (insulin like growth factor 2)
- INSR (insulin receptor)
- ITGA6 (integrin subunit alpha 6)
- KLF6 (KLF transcription factor 6)
- KRR1 (KRR1 small subunit processome component)
- LHCGR (luteinizing hormone/choriogonadotropin receptor)
- LRP2 (LDL receptor related protein 2)
- MAD1L1 (mitotic arrest deficient 1 like 1)
- MED12 (mediator complex subunit 12)
- MRE11 (MRE11 double strand break repair nuclease)
- MSMB (microseminoprotein beta)
- MSR1 (macrophage scavenger receptor 1)
- MXI1 (MAX interactor 1, dimerization protein)
- NBN (nibrin)
- OPCML (opioid binding protein/cell adhesion molecule like)
- PALB2 (partner and localizer of BRCA2)
- PCNT (pericentrin)
- PIK3CA (phosphatidylinositol-4,5-bisphosphate 3-kinase catalytic subunit alpha)
- PLXNB1 (plexin B1)
- PRKN (parkin RBR E3 ubiquitin protein ligase)
- PTEN (phosphatase and tensin homolog)
- RAB5B (RAB5B, member RAS oncogene family)
- RAD50 (RAD50 double strand break repair protein)
- RAD51C (RAD51 paralog C)
- RAD51D (RAD51 paralog D)
- RNASEL (ribonuclease L)
- SRD5A2 (steroid 5 alpha-reductase 2)
- STAT3 (signal transducer and activator of transcription 3)
- STK11 (serine/threonine kinase 11)
- SUOX (sulfite oxidase)
- TGFBR1 (transforming growth factor beta receptor 1)
- THADA (THADA armadillo repeat containing)
- TOX3 (TOX high mobility group box family member 3)
- TP53 (tumor protein p53)
- WRN (WRN RecQ like helicase)
- WT1 (WT1 transcription factor)
- YAP1 (Yes1 associated transcriptional regulator)
- ZFHX3 (zinc finger homeobox 3)

Genes annotated directly: confidence 4, UniProtKB-KW (27):
KASH5 DIAPH2 SPATA22 XRCC2 HSF2BP TP63 MSH5 MSH4 SYCP2L BMP15 ERCC6 MCM8 SYCE1 HFM1 C14orf39 NR5A1 BNC1 FOXL2 NOBOX MGA STAG3 GDF9 AARS2 POF1B MEIOB
FIGLA FANCM

Further genes annotated to more specific terms (19):
ABCB7 ALX4 CYP27B1 EIF2B1 EIF2B2 EIF2B3 EIF2B4 EIF2B5 KCTD1 LTA MID1 MKKS MSX2 NOTCH3 PACRG SPECC1L TLR1 TLR2 ZFPM2
